microRNA set: cardiac epithelial to mesenchymal transition
Species: Homo sapiens
Database: miEAA, miRPathDB GO Biological process mature

microRNAs (28):
- hsa-miR-9-5p
- hsa-miR-449a
- hsa-miR-144-3p
- hsa-miR-204-5p
- hsa-miR-15a-5p
- hsa-miR-6838-5p
- hsa-miR-497-5p
- hsa-miR-181a-5p
- hsa-miR-195-5p
- hsa-miR-4693-5p
- hsa-miR-15b-5p
- hsa-miR-128-3p
- hsa-miR-424-5p
- hsa-miR-619-3p
- hsa-miR-5701
- hsa-miR-214-3p
- hsa-miR-101-3p
- hsa-miR-130a-3p
- hsa-miR-410-3p
- hsa-miR-21-5p
- hsa-miR-182-5p
- hsa-miR-200c-3p
- hsa-miR-34c-5p
- hsa-miR-34a-5p
- hsa-miR-145-5p
- hsa-miR-199a-5p
- hsa-miR-376c-3p
- hsa-miR-18a-5p
